PMC7276919 F1
Homo sapiens, Enrichr library PFOCR Pathways 2023

Study: PMC7276919
Set type: genes read from a pathway figure of a published paper
Resource: https://pfocr.wikipathways.org/

Genes (9):
ATG5, IRAK1, IRAK4, IRF1, IRF7, MYD88, TLR9, TRAF3, TRAF6
